Intravascular large B-cell lymphoma
Homo sapiens, Orphanet rare diseases and associated genes

Intravascular large B-cell lymphoma (IVLBCL) is a very rare form of diffuse large B-cell lymphoma characterized by the selective growth of lymphoma cells within the lumina of small blood vessels (especially the capillaries) that most often presents with a wide range of clinical manifestations (as potentially any tissue can be involved), with patients from Western countries more frequently manifesting with neurological and cutaneous symptoms while patients from Asian countries more frequently displaying hepatosplenomegaly and thrombocytopenia. IVLBCL is characterized by an absence of lymphadenopathy, an aggressive clinical course and a poor prognosis.

Identifier: ORPHA:98839
Parent terms: is a Diffuse large B-cell lymphoma

Associated genes (2):
- BCL2 (BCL2 apoptosis regulator): biomarker tested, PMID:19040469
- BCL6 (BCL6 transcription repressor): disease-causing somatic mutation(s)
